Organism: Homo sapiens
Source: Harmonizome dataset Allen Brain Atlas Adult Human Brain Tissue Gene Expression Profiles
Set type: tissue
Association: gene-tissue associations by differential expression of gene across tissues
Measurement: gene expression by microarray

High expression (231):
SPATA31C1, FETUB, RTL3, TRMT10C, WDR24, TIMM29, ALPL, KRT14, NKPD1, LOC126170, LOC388955, FHL3, PPIAL4A, SERINC3, PRTN3, STAP2, H4C11, PPP1CA, ADM5, MEDAG, TMPRSS11E, PSMC6, LOC100288570, RABIF, ANGPTL1,
FFAR2, ARVP6125, CEP63, MSX1, TPK1, ANKRD46, EXOSC5, NRBF2, GJD2, H4C12, PRAP1, AMDHD2, DBNL, LCMT1, PRNP, YPEL5, ARHGDIG, GID4, TNFAIP1, DKK2, AP1M2, CYP1A1, TNNT3, MRPS23, PLPBP,
DNPH1, AP2S1, HTR3B, EXOSC4, MTCP1, TMEM160, LOC728327, CHRNA1, SCG3, NDUFA11, GJD4, TPGS1, TRAPPC5, POTEKP, LYZL6, PITPNB, KLHL14, ENSA, UBL4A, DNAJA1, EPN1, FTH1P14, ACOT2, GNB1, TNNT2,
LOC729313, SMIM24, KIFBP, FDXACB1, CUL1, PPM1G, TYRP1, GALNT1, PSMD7, CERS6, TMEM115, DUSP6, OSTN, ERCC1, MCHR2, NRTN, TOMM5, BRK1, AARS1, NDUFS5, SPMAP2, FNIP2, BSG, CHST10, UMODL1-AS1,
DDX1, LSM10, SDK1, DUSP3, FILIP1L, LOC100287728, CHRM1, VGLL2, NUBPL, LOC100129831, SLC35B1, GK3, USE1, HAMP, CCDC124, LAGE3, MCOLN1, NMU, SPIN1, VTA1, GPN2, CHMP2A, P2RY6, RXYLT1, KIFAP3,
COMMD9, OTOGL, MRPL18, GMPPB, PSMA6, NRSN2, ADTRP, HPS6, NUDT14, DENND6B, CRYBB1, PTRH2, ACAT1, NAXE, PRELID1P1, BOLA1, C1QTNF4, CHIT1, LOC131055, KCNH5, RTN4, NDUFA13, RSPH3, CLU, RMI2,
PPIAP31, HSD17B6, PSMD2, EIF3K, SLC28A1, IL17C, TOMM6, CHPF, RCOR2, SATB2-AS1, ATG7, FIBP, ZFTA, FGF22, TWIST2, LOC389895, SYP, PI4KAP2, GNG3, PPP5C, TUBA4A, AP2M1, FLAD1, ZFR, DDX51,
RGR, GOSR2, SLC34A1, ZNF771, SCYL1, PNMA8B, KRT17, ASB2, WNT7A, MANBAL, KHDC1, COMMD4, KLK5, LRRN3, NLE1, ERI3, BAD, RAB38, ZNF239, IGSF8, FGF18, FBXO40, KRT1, KIF3A, CCDC85A,
MUCL1, MCRIP1, GSTO1, SPIB, GLIS3-AS1, GPS2, SYT13, USP2, MRPL28, PXMP4, LYPD8, MYOM2, ANTKMT, TIMM17B, DUXA, NDUFAF1, TASP1, ANAPC15, DNAJA2, AURKAIP1, OLFML2B, ZNF358, SUV39H1, AQP9, OTUB1,
EMILIN3, FAM110C, UBE3D, FAHD2B, C11orf86, HMGCL

Low expression (609):
CAPS, ZNF137P, FSAF1, DRICH1, LRRFIP2, ZNF862, RCOR3, LENG8, HAND2, ARID3B, NUDT19, GNRH1, LOC441124, GPX8, RBM8A, ATXN3, ALG11, CCDC40, HTR6, SLC6A16, ST13P18, ANXA2R, CIPC, PRKRIP1, THSD4,
NFKBID, SYNRG, TPT1-AS1, CLDN15, LOC79160, PCDHGB7, LMNB2, THRAP3, H2AX, HBBP1, HFM1, LOC730234, DBF4B, GRIN3B, TFDP3, SPDYE2, CAPN10, NSUN7, FABP1, TNFRSF10C, CTBP1-DT, EGFL8, GDF15, LOC728100, JMJD7-PLA2G4B,
RPL3L, ARFGAP2, ZNF341, CFAP126, HOXB3, CA3, IFNAR2, A2ML1, NUSAP1, ECHDC2, BLOC1S5, FANCC, MICB, DIS3L2, SYCE2, LOC100506282, ADGRF1, SHISAL2A, NPSA, PAFAH1B2, LIN28A, DDX43, TEKT3, EIF3H, ANKRD23,
LRPPRC, KRTAP5-2, SRSF6, RPEL1, LINC00174, UBOX5, TTR, APBA3, CWF19L1, ZBTB49, STK10, PGGHG, ZNF205-AS1, LEMD2, S100A9, MDFI, C2orf66, ZNF813, KLF14, TSPAN11, OR13C2, ARMH3, NEK9, TK2, CMTM2,
LPIN2, ZSWIM9, LINC01061, PMS1, CLIP4, TRIM61, ARFIP1, WFDC21P, SRSF5, SRY, ZNF224, ATP2A1, CCNK, USP29, SPESP1, LOC729839, PCGF2, TSSK3, PCMTD2, FBXO42, SPINK8, LINC01002, ARHGAP39, BBS5, BAGE,
SPANXA2-OT1, ABCA10, ANGPT2, EML4, WDR90, AMBP, SLC51B, KRTAP10-7, ZWILCH, CCDC66, LCN9, HDAC7, PRIM2, KRABD1, TDH, TRIM4, ALPG, CPSF7, ZGLP1, PABPC3, ZNF714, MICAL2, RNF216P1, C19orf18, LOC644450,
SCAND2P, NOD2, GINS3, CENPC, OR51S1, LOC284926, CASP16P, P3H1, VEGFD, FCF1, CLCC1, UCP3, KRTAP4-11, ZZEF1, NPEPL1, SVIL, RTP2, SMIM10, SMG6, ARHGAP27, DOK3, LEKR1, LTB4R, PRCD, TRPV1,
TMEM239, CCL19, KIF24, KRTAP11-1, PRDM15, GK5, CIROZ, PDCD4-AS1, RNF222, CD209, NELFA, CCL14, RFX7, CRIPAK, ATP6V0E2-AS1, STKLD1, C8orf58, ASPRV1, PACS2, CSMD2, AK9, PCDHGB6, OR10H5, ZNF69, SMAD6,
LINC01588, ACTL8, BRAT1, XRN1, AP4E1, TOMM20L, SLC30A6, F7, BRD2, AUTS2, CATSPERE, LINC00265, TCF19, SLC1A7, XIRP1, PM20D2, FAM157A, SPAG8, KCNV2, UTP15, APAF1, TMEM150A, ZNF580, SMNDC1, ZCWPW1,
NUP62CL, DNAJC9, WDR97, DAP3, PIK3R5, SLED1, CXCL17, JHY, POLH, NXF2, KRT19, TTC7A, UBXN2A, GABRR3, GJA9, SLX4, SOX7, SLC25A2, FASTK, C20orf204, TASOR2, FER1L4, CHST4, TBC1D9B, KCTD5,
IL22RA2, ACO1, TEP1, LMX1B, LY9, BTN2A1, DNASE1, GOLGA8EP, RELT, NEBL, POLD1, PDCD4, NAALADL2, TRIM67, ARHGEF39, ALG8, DRD4, RSPH4A, PADI6, ITIH3, H2AB1, AGRP, VASP, ZNF431, LOC646670,
VSIG10, DACT2, ZNF83, DYTN, MBD6, BST1, ZNF200, HCG9, PATL1, BAGE4, LRRC37A3, RNF185, TTLL10, LINC01001, ARHGEF10L, DRC12, CATSPER3, PLIN4, E2F7, KANSL1, RGL3, NONO, INTS2, MEX3D, COTL1,
UBE4B, LOC150776, CCR7, EME2, ATP1B4, APOL5, ZNF99, NID1, BEND3P3, KIAA1143, FAM8A1, CTAGE10P, CCDC85C, EPB41L4A-AS2, DDX11, ZNF219, ZNF675, TRA2A, CSDC2, LOC157562, ZNF662, NHSL2, SLIRP-OT1, DCAF13P3, KCNC4,
TNFRSF10A, SRSF3, HEATR3, BCAT2, PPBP, PPP1R14B, ZNF577, KIAA1549, BMS1P1, ORMDL1, LOC392196, CCL25, ZNF493, NVL, ZC3H12A, PTCD3, ERCC8, KCNJ1, CASP4, ECM2, TCN1, CNKSR1, LINC00475, TIMELESS, F11R,
MTFR1, SPG11, DDX19A, TEDAR, EIF2S3, ZNF761, GPR179, ZNF75A, BUD13, NALF2, STGC3, PCDHA8, FOXJ1, C3orf22, VTN, REV3L, MCCC2, AGAP11, CDC45, IRX5, CPA4, RBFA, ZNF528, WDR5B, GSR,
SPRR1B, PSKH1, PXN, NOX5, ZNF496, FNBP4, ZNF273, LOC283701, MAPT-AS1, DOP1A, SLC25A29, PGPEP1, IL20RA, FCGR2B, CHD1L, MTMR11, GABPB2, NOM1, MAB21L1, KLK4, ZNF595, SBSN, CEP120, SNORD81, ESYT2,
TRIM72, UBAP1L, LOC730183, MGARP, RAB2B, CFAP73, KRT78, NANOGP1, CARD9, ANKRD52, FLYWCH2, DCANP1, DHX40, NIBAN2, DNAI1, VMO1, SRCAP, CIRBP-AS1, SLC5A12, HERC2P4, PIGC, BCL9, ADAM8, CATSPERG, EOMES,
CYSLTR2, STYX, KLB, TIGD1, HUS1, MGC27345, LINC00467, KRTAP10-3, NCR2, GJB7, FBXO43, TBC1D16, DEFA3, MARVELD1, LCE6A, LINC02249, LYG1, TBC1D2B, KRABD4, TMEM182, GOLGA8O, ARHGAP11B, LXN, CD69, THOC2,
MYO3A, RBM39, IL7, LINGO3, AOC2, LINC00632, NPHP3, HYAL1, SLC27A1, ADAMTSL4, CLK1, ZNF423, LOC729141, TNF, AFDN, PBLD, BTNL8, CNTLN, PLIN1, ST13, ASF1B, KLHL21, ALDOB, FLJ37201, ZNF107,
GGT3P, LOC100272217, FLJ43681, AGAP2-AS1, DFFB, RAP1B, SAMD3, ZNF486, LYZL1, CD93, RNF183, STEEP1, KIF11, ZCCHC8, LOC100287852, WASHC2C, LOC155060, USP17L8, HNRNPL, UNC119B, L3MBTL1, CNPY1, ACBD3, MKNK2, OR52N2,
TCIRG1, CRCT1, CBR4, QSOX2, ZNF221, CAGE1, ADGRG5, CCDC138, DNAH9, BMP5, GNRHR, SIKE1, PRSS55, ZNF28, C10orf62, PHF5A, LOC100128108, BCLAF3, JADE3, ZHX2, MAVS, DCAF17, TSEN54, RSU1, CAPN15,
TATDN1, SPEF2, SNHG14, ZNF799, TTK, CAPN2, CENPL, ADGRG2, ZSWIM8, NUCB2, KMT2A, EHF, C9orf50, MNMIP1, MIR4453HG, PLEKHA7, FAM90A12, SIGMAR1, CEACAM19, UPP1, MTF1, MAFIP, MTRF1, VPS54, LRCH4,
POTED, NBPF15, EIF4EBP2, LOC642929, TMX1, UGT2B17, STX16, CDKN1A, TBC1D3F, LINC01249, C9orf85, ACSS2, ANKRD20A7P, ZNF530, LOC440173, SENP5, TTC21B, CCDC141, UTP20, NCAPG2, TMEM41B, ZNF607, KLHL34, STK31, RABGGTB,
TPPP2, KIAA0087, CEACAM22P, COL1A1, BAGE3, SLFN11, HYDIN, CEP164, SPACA6, ZNF880, SLC46A1, CROCCP2, HLTF, CCNI2, CYB5R4, IRF2, RARG, NKX2-5, PRM2, RNF212, OSTCP1, MAP2K3, GPANK1, LOC401357, HNF1A,
USP54, AGXT, SLC5A10, LINC01120, CTSZ, LOC100134173, NOP14, GATAD2A, ZBED10P

Gene set: lateral orbital gyrus, right
